microRNA set: caveola neck (GO:0099400)
Species: Mus musculus
Database: miEAA, GO Annotations indirect mature

microRNAs (1):
mmu-miR-205-5p
